Organism: Xenopus tropicalis
Source: Alliance of Genome Resources disease annotations
Evidence codes: IEA electronic annotation

Associated genes (1):
- kif5b (kinesin family member 5B): implicated via orthology, IEA based on KIF5B (Hsa)

Disease: kyphomelic dysplasia, Itai-Ikegawa type
A bone development disease characterized by small thorax, bent long bones, short stature, and common facial dysmorphisms that has material basis in heterozygous mutation in the KIF5B gene on chromosome 10p11.
Identifier: DOID:0070799
Synonyms: KDII
Parent terms: is a autosomal dominant disease; is a bone development disease; is a Craniofacial Abnormalities
